Organism: Caenorhabditis elegans
Source: Gene Ontology annotations
Aspect: cellular component
Evidence codes: IBA biological aspect of ancestor; IDA direct assay; IEA electronic annotation; ISS sequence or structural similarity

Genes annotated directly (31):
- nphp-4 (uncharacterized protein): is active in, IBA | located in, IDA PMID:18316409; IDA PMID:27623382
- ifta-1 (Anaphase-promoting complex subunit 4-like WD40 domain-containing protein): located in, IDA PMID:17021254
- bbs-4 (BBSome complex member bbs-4): is active in, IBA | located in, IDA PMID:22922713
- osm-3 (Osmotic avoidance abnormal protein 3): located in, IDA PMID:22922713; IDA PMID:27623382
- che-13 (Intraflagellar transport protein che-13): located in, IDA PMID:22922713; ISS
- mksr-2 (B9 domain-containing protein 2): located in, IDA PMID:27623382
- osm-5 (Intraflagellar transport protein 88 homolog): is active in, IBA | located in, IDA PMID:22922713
- bbs-8 (Tetratricopeptide repeat protein 8): is active in, IBA | located in, IDA PMID:22922713
- xbx-1 (Cytoplasmic dynein 2 light intermediate chain 1): is active in, IBA | located in, IDA PMID:22922713; IDA PMID:33460640
- cfap-20 (Cilia- and flagella-associated protein 20): is active in, IBA | located in, ISS
- gasr-8 (uncharacterized protein): is active in, IBA | located in, IDA PMID:27623382
- mapk-15 (Mitogen-activated protein kinase 15): located in, IDA PMID:29021280; IEA
- F59G1.4 (LisH domain-containing protein;VQ domain-containing protein): is active in, IBA | located in, IEA
- bbs-2 (BBSome complex member bbs-2): is active in, IBA | located in, IDA PMID:22922713
- nphp-1 (Nephrocystin-1-like protein): located in, IDA PMID:27623382
- ajm-1 (Apical junction molecule;Apical junction molecule ajm-1): located in, IDA PMID:27623382
- mks-5 (Protein fantom): located in, IDA PMID:27623382
- che-10 (Rootletin): located in, IDA PMID:27623382
- osm-6 (Intraflagellar transport protein 52 C-terminal domain-containing protein): located in, IDA PMID:22922713
- rpi-2 (Protein XRP2): located in, IEA
- daf-10 (Intraflagellar transport protein 122 homolog): located in, IDA PMID:27623382
- bbs-1 (BBSome complex member BBS1): located in, IDA PMID:22922713
- dyf-1 (Tetratricopeptide repeat protein 30 homolog): located in, IDA PMID:22922713
- F09G8.5 (leucine-rich repeat domain-containing protein): located in, IEA
- osm-12 (BBSome complex member bbs-7): is active in, IBA | located in, IDA PMID:22922713
- jbts-14 (Transmembrane protein 237 homolog): located in, IDA PMID:27623382
- dyf-19 (Fas-binding factor 1 C-terminal domain-containing protein): is active in, IBA | located in, IDA PMID:27623382
- bbs-9 (Protein pthb1 homolog): located in, IDA PMID:22922713
- dyf-11 (TRAF3-interacting protein 1): is active in, IBA | located in, IDA PMID:18369462
- bbs-5 (BBSome complex member bbs-5): is active in, IBA | located in, IDA PMID:15137946; IDA PMID:22922713
- grdn-1 (Girdin homolog): located in, IDA PMID:27623382; IDA PMID:33460640

Genes annotated directly: is active in, IBA (14):
- ccpp-6 (Cytosolic carboxypeptidase 6)
- che-11 (WD_REPEATS_REGION domain-containing protein)
- dyf-13 (Intraflagellar transport protein 56 homolog)
- F26F2.7 (Protein TAPT1 homolog)
- H03A11.2 (NLPC_P60 domain-containing protein)
- ift-20 (Intraflagellar transport protein 20 homolog)
- ift-81 (Intraflagellar transport protein 81 homolog)
- osm-1 (Intraflagellar transport protein osm-1)
- rilp-1 (RILP-like protein 1)
- T08G11.3 (uncharacterized protein)
- ttll-11 (Tubulin polyglutamylase ttll-11)
- ttll-4 (Tubulin polyglutamylase ttll-4)
- ttll-5 (Tubulin polyglutamylase ttll-5)
- ttll-9 (putative tubulin polyglutamylase ttll-9)

GO term: ciliary basal body
A membrane-tethered, short cylindrical array of microtubules and associated proteins found at the base of a eukaryotic cilium (also called flagellum) that is similar in structure to a centriole and derives from it. The cilium basal body is the site of assembly and remodeling of the cilium and serves as a nucleation site for axoneme growth. As well as anchoring the cilium, it is thought to provide a selective gateway regulating the entry of ciliary proteins and vesicles by intraflagellar transport.
Identifier: GO:0036064
Synonyms: cilial basal body; cilium basal body; kinetosome; microtubule basal body
Parent terms: is a microtubule organizing center; part of cilium
